# Kinome_1677

Organism: Homo sapiens
Source: DSigDB
Evidence: kinase inhibitor profiling, Roche panel

Targets (1):
- CDK1 (cyclin dependent kinase 1): Ki 6.30957 nM
